Organism: Homo sapiens
Source: DisGeNET, all sources
Class: Disease or Syndrome

Score 0.3 or more (22):
- ASPM (assembly factor for spindle microtubules)
- CDK5RAP2 (CDK5 regulatory subunit associated protein 2)
- MCPH1 (microcephalin 1)
- STIL (STIL centriolar assembly protein)
- CPAP (centrosome assembly and centriole elongation protein)
- CIT (citron rho-interacting serine/threonine kinase)
- WDR62 (WD repeat domain 62)
- CEP152 (centrosomal protein 152)
- KNL1 (kinetochore scaffold 1)
- SASS6 (SAS-6 centriolar assembly protein)
- CDK6 (cyclin dependent kinase 6)
- CEP135 (centrosomal protein 135)
- KIF14 (kinesin family member 14)
- ANKLE2 (ankyrin repeat and LEM domain containing 2)
- TRAPPC14 (trafficking protein particle complex subunit 14)
- CEP63 (centrosomal protein 63)
- PHC1 (polyhomeotic homolog 1)
- TAF13 (TATA-box binding protein associated factor 13)
- COPB2 (coat protein complex I subunit beta 2)
- NCAPD3 (non-SMC condensin II complex subunit D3)
- PYCR2 (pyrroline-5-carboxylate reductase 2)
- MFSD2A (MFSD2 lysolipid transporter A, lysophospholipid)

Score below 0.1, mostly text-mined (11):
ALB, CDK5, OXA1L, ATM, ATR, BLM, MSI1, PCNT, TUBA1A, ZNF335, SDR42E1

Disease: Autosomal Recessive Primary Microcephaly
UMLS: C3711387
